Organism: Mus musculus
Source: Alliance of Genome Resources disease annotations
Evidence codes: IEA electronic annotation

Associated genes (1):
- Ap4s1 (adaptor-related protein complex AP-4, sigma 1): implicated via orthology, IEA based on AP4S1 (Hsa), ap4s1 (Dre)

Disease: hereditary spastic paraplegia 52
A hereditary spastic paraplegia that has material basis in mutation in the AP4S1 gene on chromosome 14q12.
Identifier: DOID:0110804
Synonyms: autosomal recessive spastic paraplegia 52; Cerebral Palsy, Spastic Quadriplegic, 6; CPSQ6; SPG52
Parent terms: is a autosomal recessive disease; is a spastic quadriplegic cerebral palsy; is a hereditary spastic paraplegia
